Phenotype: abnormal cell cycle arrest at mitotic G2/M phase transition
Species: Schizosaccharomyces pombe
Database: PomBase single-locus phenotype annotations
Description: A cellular process phenotype in which progression through the mitotic cell cycle is arrested at the G2/M transition, under conditions where arrest is not a normal occurrence.
Identifier: FYPO:0000400
Synonyms: abnormal cell cycle arrest at mitotic G2/M phase transition during mitotic cell cycle; abnormal cell cycle arrest at mitotic G2/M phase transition during vegetative growth; abnormal mitotic cell cycle arrest at G2/M phase transition; abnormal mitotic G2/M phase arrest
Parent terms: is a cell cycle arrest at mitotic G2/M phase transition; is a abnormal cell cycle arrest in mitotic interphase
Child terms with annotated genes: cell cycle arrest at mitotic G2/M phase transition during starvation (14); cell cycle arrest at mitotic G2/M phase transition during stationary phase (1); cell cycle arrest at mitotic G2/M phase transition during response to DNA damage (2); inviable binucleate aseptate cell with cell cycle arrest at mitotic G2/M phase transition before cell separation (3); inviable mononucleate aseptate cell with cell cycle arrest at mitotic G2/M phase transition (10); abnormal cell cycle arrest at mitotic G2/M phase transition during cellular response to hydroxyurea (1); inviable elongated cell with cell cycle arrest at mitotic G2/M phase transition (9)

Genes whose perturbation gives this phenotype (13):
- cdc1 (DNA-directed DNA polymerase delta subunit Cdc1): cdc1-7 (unknown, Not assayed or wild type, Other) PMID:6828164; cdc1-P13 (amino_acid_mutation, Not assayed or wild type, Other) PMID:6828164
- cdc13 (G2/M B-type cyclin Cdc13): cdc13delta (deletion, microscopy) PMID:2847913; cdc13-117 (amino_acid_mutation, Not assayed or wild type, Other) PMID:6828164
- cdc2 (cyclin-dependent protein kinase Cdk1/Cdc2): cdc2-RL (fusion_or_chimera, Ectopic, Other) PMID:23222840; cdc2-as (amino_acid_mutation, Not assayed or wild type, microscopy) PMID:18303049; cdc2-M35 (amino_acid_mutation, Not assayed or wild type, Other) PMID:6828164; 6 more
- cdc27 (DNA polymerase delta subunit Cdc27): cdc27-K3 (amino_acid_mutation, Not assayed or wild type, Other) PMID:6828164; cdc27-K3 (amino_acid_mutation, Not assayed or wild type, Other) PMID:6943408; cdc27-P11 (amino_acid_mutation, Not assayed or wild type, Other) PMID:6943408
- cdc28 (ATP-dependent RNA helicase Cdc28): cdc28-P8 (unknown, Not assayed or wild type, Other) PMID:6943408
- chk1 (protein kinase Chk1): chk1+ (wild_type, Overexpression, microscopy) PMID:11553781; chk1+ (wild_type, Overexpression, microscopy) PMID:9042863; chk1-S345A (amino_acid_mutation, Overexpression, microscopy) PMID:11553781
- cut9 (anaphase-promoting complex TPR lobe subcomplex subunit Cut9/Apc6): cut9-M3 (partial_amino_acid_deletion, Overexpression, microscopy) PMID:9264466
- orc5 (origin recognition complex subunit Orc5): orc5-H37 (amino_acid_mutation, Not assayed or wild type, Flow cytometry data) PMID:16371652; orc5-H37 (amino_acid_mutation, Not assayed or wild type, microscopy) PMID:18414064
- pfs2 (mRNA cleavage and polyadenylation specificity factor complex, WD repeat protein Pfs2): pfs2-3169 (unknown, Not assayed or wild type, microscopy) PMID:15743824
- plo1 (Polo kinase Plo1): plo1-as8 (amino_acid_mutation, Not assayed or wild type, microscopy) PMID:23222840; plo1-ts19 (partial_amino_acid_deletion, Not assayed or wild type, microscopy) PMID:12815070
- rae1 (nucleoporin Rae1): rae1-1 (amino_acid_mutation, Not assayed or wild type, Enzyme assay data) PMID:7706287
- sam1 (S-adenosylmethionine synthetase): sam1-1 (amino_acid_mutation, Not assayed or wild type, Flow cytometry data) PMID:30240645; sam1-3 (amino_acid_mutation, Not assayed or wild type, Flow cytometry data) PMID:30240645
- tad3 (tRNA-specific adenosine deaminase subunit Tad3): tad3-1 (amino_acid_mutation, microscopy) PMID:17875641; tad3-1 (amino_acid_mutation, Other) PMID:17875641

Further genes annotated to more specific terms (28):
- tif1 (translation initiation factor eIF4A Tif1)
- vam6 (guanyl-nucleotide exchange factor Vam6)
- atf1 (Atf-CREB family transcription factor Atf1)
- sal3 (karyopherin/importin beta family nuclear import signal receptor Sal3)
- rad21 (mitotic cohesin complex non-SMC subunit Rad21)
- srw1 (substrate-specific mitotic G1 APC coactivator Srw1/Ste9)
- mcm6 (MCM DNA helicase complex subunit Mcm6)
- sfh1 (RSC complex subunit Sfh1)
- cdc18 (MCM loader)
- rep2 (transcriptional activator MBF subunit Rep2)
- cdc15 (F-BAR domain protein Cdc15)
- ypt5 (GTPase Ypt5)
- nuc2 (anaphase-promoting complex TPR lobe subcomplex subunit Apc3)
- rum1 (CDK inhibitor Rum1)
- pop1 (cullin 1 adaptor protein Pop1)
- vps11 (HOPs complex subunit Pep5/Vps11)
- hem13 (coproporphyrinogen III oxidase)
- sty1 (mitogen-activated protein kinase Sty1)
- wis1 (mitogen-activated protein kinase kinase Wis1)
- clp1 (Cdc14 family protein phosphatase Clp1)
- ste20 (target of rapamycin complex 2 subunit ste20)
- ubc11 (ubiquitin-conjugating enzyme E2-C Ubc11)
- top3 (DNA topoisomerase III)
- pmk1 (MAP kinase Pmk1)
- cdr2 (serine/threonine protein kinase Cdr2)
- bgs1 (primary septum and spore wall linear 1,3-beta-glucan synthase catalytic subunit Bgs1)
- rqh1 (RecQ type DNA helicase Rqh1)
- sds21 (serine/threonine protein phosphatase PP1 catalytic subunit Sds21)
